Organism: Homo sapiens
Source: Harmonizome dataset KEA Substrates of Kinases
Set type: kinase
Association: substrate-kinase associations from low-throughput or high-throughput phosphoproteomics data
Measurement: association by data aggregation

Genes (3):
- EIF4E (eukaryotic translation initiation factor 4E)
- SFPQ (splicing factor proline and glutamine rich)
- SPRY2 (sprouty RTK signaling antagonist 2)

Gene set: MKNK2
MAP kinase interacting serine/threonine kinase 2. This gene encodes a member of the calcium/calmodulin-dependent protein kinases (CAMK) Ser/Thr protein kinase family, which belongs to the protein kinase superfamily. This protein contains conserved DLG (asp-leu-gly) and ENIL (glu-asn-ile-leu) motifs, and an N-terminal polybasic region which binds importin A and the translation factor scaffold protein eukaryotic initiation factor 4G (eIF4G). This protein is one of the downstream kinases activated by mitogen-activated protein (MAP) kinases. It phosphorylates the eukaryotic initiation factor 4E (eIF4E), thus playing important roles in the initiation of mRNA translation, oncogenic transformation and malignant cell proliferation. In addition to eIF4E, this protein also interacts with von Hippel-Lindau tumor suppressor (VHL), ring-box 1 (Rbx1) and Cullin2 (Cul2), which are all components of the CBC(VHL) ubiquitin ligase E3 complex. Multiple alternatively spliced transcript variants have been found, but the full-length nature and biological activity of only two variants are determined. These two variants encode distinct isoforms which differ in activity and regulation, and in subcellular localization. [provided by RefSeq, Aug 2011] (NCBI Entrez Gene Database, 2872)
Link: http://www.ncbi.nlm.nih.gov/gene/2872
